Organism: Homo sapiens
Source: Harmonizome dataset CTD Gene-Chemical Interactions
Set type: chemical
Association: gene-chemical associations by manual literature curation
Measurement: association by literature curation

Genes (17):
GFAP, ACHE, BCHE, CYP3A5, CHRM2, MAP2, CYP2B6, CYP2C19, CYP2E1, CYP3A4, CYP2A6, TP53, CHAT, PEPD, CYP2D6, CYP1A2, BAX

Gene list: DEET
Link: http://ctdbase.org/detail.go?type=chem&acc=D003671
